Set: Limbic Encephalitis
Species: Homo sapiens
Database: Enrichr library DisGeNET
Set type: genes associated with a disease
Resource: https://www.disgenet.org

Genes (13):
GABBR1 MMP9 ARHGAP26 DPYSL4 LGI1 GRM5 CSF2 SH2D1A KCNA3 DPYSL5 CNTNAP2 LAMC2 BRSK2
